Gene list: Palatine tonsil_CT2_Cycling B
Species: Homo sapiens
Database: Harmonizome dataset HuBMAP ASCT+B Augmented with RNA-seq Coexpression
Set type: cell type
Association: gene-cell type associations from curated genetic association studies
Measurement: association by various assays and literature curation

Genes (12):
NUF2, CD19, CLSPN, ANLN, FAM111B, CDCA2, KRT20, GTSE1, MYBL1, KIF4A, E2F8, NUGGC
